microRNA set: Sfxn5
Species: Mus musculus
Database: miEAA, NPInter mature

microRNAs (9):
- mmu-miR-149-5p
- mmu-miR-1a-3p
- mmu-miR-24-1-5p
- mmu-miR-5124b
- mmu-miR-6361
- mmu-miR-6369
- mmu-miR-6410
- mmu-miR-6413
- mmu-miR-686
